# monocyte differentiation (GO:0030224)

Organism: Homo sapiens
Source: miEAA, GO Annotations indirect mature

microRNAs (307):
hsa-miR-374b-5p, hsa-miR-3116, hsa-miR-130b-3p, hsa-miR-497-5p, hsa-miR-7151-3p, hsa-miR-486-3p, hsa-miR-520c-3p, hsa-miR-576-5p, hsa-miR-6504-5p, hsa-miR-510-5p, hsa-miR-1207-5p, hsa-miR-101-5p, hsa-miR-107, hsa-miR-1293, hsa-miR-718, hsa-miR-15b-5p, hsa-miR-101-3p, hsa-miR-370-5p, hsa-miR-324-3p, hsa-miR-1294, hsa-miR-302c-3p, hsa-miR-520d-3p, hsa-miR-423-3p, hsa-miR-766-3p, hsa-miR-95-5p,
hsa-miR-141-5p, hsa-miR-4284, hsa-miR-297, hsa-miR-1909-3p, hsa-miR-6818-5p, hsa-miR-568, hsa-miR-124-3p, hsa-miR-2467-3p, hsa-miR-192-5p, hsa-miR-6838-5p, hsa-miR-6779-5p, hsa-miR-6504-3p, hsa-miR-6863, hsa-miR-331-3p, hsa-miR-1271-5p, hsa-miR-877-3p, hsa-miR-20b-5p, hsa-miR-361-5p, hsa-miR-125a-3p, hsa-miR-15a-5p, hsa-miR-6769b-5p, hsa-miR-4728-5p, hsa-miR-1305, hsa-miR-7-1-3p, hsa-miR-6799-5p,
hsa-miR-15b-3p, hsa-miR-6507-5p, hsa-miR-5688, hsa-miR-106a-5p, hsa-miR-4430, hsa-miR-302e, hsa-miR-6766-5p, hsa-miR-369-3p, hsa-miR-6893-5p, hsa-miR-1827, hsa-miR-21-5p, hsa-miR-4257, hsa-miR-7150, hsa-miR-6814-5p, hsa-miR-302d-3p, hsa-miR-4481, hsa-miR-4740-3p, hsa-miR-4688, hsa-miR-4722-5p, hsa-miR-517b-3p, hsa-miR-29a-3p, hsa-miR-6743-5p, hsa-miR-30a-3p, hsa-miR-1248, hsa-miR-518c-5p,
hsa-miR-6808-5p, hsa-miR-16-1-3p, hsa-miR-3191-5p, hsa-miR-378a-3p, hsa-miR-215-5p, hsa-miR-6748-5p, hsa-miR-3941, hsa-miR-6513-5p, hsa-miR-527, hsa-miR-3684, hsa-miR-30c-1-3p, hsa-miR-936, hsa-miR-6778-5p, hsa-miR-93-5p, hsa-miR-17-5p, hsa-miR-199a-3p, hsa-miR-5089-5p, hsa-miR-363-5p, hsa-miR-1193, hsa-let-7b-5p, hsa-miR-6873-5p, hsa-miR-5701, hsa-miR-155-5p, hsa-miR-6807-5p, hsa-miR-6501-3p,
hsa-miR-4793-3p, hsa-miR-6842-3p, hsa-miR-4789-5p, hsa-miR-138-5p, hsa-miR-7155-3p, hsa-miR-147a, hsa-miR-6871-5p, hsa-miR-1252-3p, hsa-miR-4505, hsa-miR-133a-3p, hsa-miR-362-3p, hsa-miR-424-5p, hsa-miR-490-3p, hsa-miR-206, hsa-miR-383-5p, hsa-miR-27b-3p, hsa-miR-22-3p, hsa-miR-6778-3p, hsa-miR-329-3p, hsa-miR-3689c, hsa-miR-200c-3p, hsa-miR-5692b, hsa-miR-548aw, hsa-miR-4650-5p, hsa-miR-504-5p,
hsa-miR-136-5p, hsa-miR-5682, hsa-miR-942-3p, hsa-miR-1273h-5p, hsa-miR-335-5p, hsa-miR-4735-5p, hsa-miR-302a-3p, hsa-miR-6824-3p, hsa-miR-106b-5p, hsa-miR-4252, hsa-miR-520b-3p, hsa-miR-149-3p, hsa-miR-6764-3p, hsa-miR-6849-3p, hsa-miR-6722-3p, hsa-miR-374a-5p, hsa-miR-5692a, hsa-miR-182-5p, hsa-miR-664a-5p, hsa-miR-1296-5p, hsa-miR-5787, hsa-miR-92a-3p, hsa-miR-373-3p, hsa-miR-4763-3p, hsa-miR-508-5p,
hsa-miR-326, hsa-miR-6821-5p, hsa-miR-126-3p, hsa-miR-3924, hsa-miR-887-5p, hsa-miR-670-5p, hsa-miR-302b-3p, hsa-miR-567, hsa-miR-598-5p, hsa-miR-520g-3p, hsa-miR-34b-3p, hsa-miR-6720-5p, hsa-miR-24-3p, hsa-miR-520a-3p, hsa-miR-4524a-5p, hsa-miR-34a-5p, hsa-miR-5008-5p, hsa-miR-96-5p, hsa-miR-372-3p, hsa-miR-29c-3p, hsa-miR-299-3p, hsa-miR-6870-3p, hsa-miR-7160-5p, hsa-miR-5088-3p, hsa-miR-517c-3p,
hsa-miR-4478, hsa-miR-4453, hsa-miR-3163, hsa-miR-5193, hsa-miR-140-5p, hsa-miR-218-5p, hsa-miR-3126-5p, hsa-miR-3662, hsa-miR-4768-3p, hsa-miR-27a-3p, hsa-miR-4267, hsa-miR-4483, hsa-miR-603, hsa-miR-5589-5p, hsa-miR-6745, hsa-miR-9-5p, hsa-miR-7106-5p, hsa-miR-5694, hsa-miR-296-5p, hsa-miR-4524b-5p, hsa-miR-338-3p, hsa-miR-4538, hsa-miR-619-5p, hsa-miR-6871-3p, hsa-miR-450a-1-3p,
hsa-miR-520h, hsa-miR-186-3p, hsa-miR-7977, hsa-miR-3652, hsa-miR-320a-3p, hsa-miR-2117, hsa-miR-4731-5p, hsa-miR-4497, hsa-miR-1277-5p, hsa-miR-200b-3p, hsa-miR-646, hsa-miR-6785-5p, hsa-miR-330-3p, hsa-miR-615-3p, hsa-miR-451b, hsa-miR-4719, hsa-miR-4794, hsa-miR-1227-3p, hsa-miR-125a-5p, hsa-miR-4638-3p, hsa-miR-3690, hsa-miR-3689a-3p, hsa-miR-3122, hsa-miR-6756-5p, hsa-miR-29b-3p,
hsa-miR-6875-5p, hsa-miR-5692c, hsa-miR-3064-5p, hsa-miR-8485, hsa-miR-3650, hsa-miR-30b-3p, hsa-miR-4747-5p, hsa-miR-7156-5p, hsa-miR-4273, hsa-miR-518a-5p, hsa-miR-181a-5p, hsa-miR-205-3p, hsa-miR-4677-5p, hsa-miR-185-5p, hsa-miR-16-5p, hsa-miR-126-5p, hsa-miR-1233-5p, hsa-miR-495-3p, hsa-miR-193b-3p, hsa-miR-203a-3p, hsa-miR-6512-3p, hsa-miR-1972, hsa-miR-512-3p, hsa-miR-186-5p, hsa-miR-484,
hsa-miR-519d-3p, hsa-miR-6867-5p, hsa-miR-3136-3p, hsa-miR-3913-5p, hsa-miR-6506-5p, hsa-let-7i-5p, hsa-miR-4524a-3p, hsa-miR-150-5p, hsa-miR-526b-3p, hsa-miR-205-5p, hsa-miR-149-5p, hsa-miR-4310, hsa-miR-6759-5p, hsa-miR-197-3p, hsa-miR-7-2-3p, hsa-miR-429, hsa-miR-7703, hsa-miR-6788-5p, hsa-miR-130a-3p, hsa-miR-8070, hsa-miR-4736, hsa-miR-1-3p, hsa-miR-26b-5p, hsa-miR-5196-5p, hsa-miR-4329,
hsa-miR-660-3p, hsa-miR-410-3p, hsa-miR-520e-3p, hsa-miR-195-5p, hsa-miR-3689b-3p, hsa-miR-4316, hsa-miR-30c-2-3p, hsa-miR-3929, hsa-miR-374b-3p, hsa-miR-671-5p, hsa-miR-503-5p, hsa-let-7f-5p, hsa-miR-4745-5p, hsa-miR-6793-5p, hsa-miR-199a-5p, hsa-miR-3646, hsa-miR-4263, hsa-miR-7157-5p, hsa-miR-98-5p, hsa-miR-6769a-5p, hsa-miR-665, hsa-miR-517a-3p, hsa-miR-330-5p, hsa-miR-1-5p, hsa-miR-6739-3p,
hsa-miR-145-5p, hsa-miR-6780a-5p, hsa-miR-940, hsa-miR-134-5p, hsa-miR-6883-5p, hsa-miR-4649-3p, hsa-miR-20a-5p
